Compound: δ-Secretase inhibitor 11
Species: Homo sapiens
Database: Probes & Drugs

Targets (16):
- ALDH1A1 (aldehyde dehydrogenase 1 family member A1): biochemical pActivity 4.7
- BLM (BLM RecQ like helicase): biochemical pActivity 4.5
- DNAB: biochemical pActivity 4.48
- FBXO3 (F-box protein 3): biochemical pActivity 5.55
- FFP: biochemical pActivity 4.65
- GAA (alpha glucosidase): biochemical pActivity 5.15
- KMT2A (lysine methyltransferase 2A): biochemical pActivity 4.8
- L3MBTL1 (L3MBTL histone methyl-lysine binding protein 1): biochemical pActivity 4.75
- LGMN (legumain): biochemical pActivity 6.52
- MAPT (microtubule associated protein tau): biochemical pActivity 4.9
- MEN1 (menin 1): biochemical pActivity 4.8
- POLB (DNA polymerase beta): biochemical pActivity 4.05
- RECQL (RecQ like helicase): biochemical pActivity 4.4
- RORC (RAR related orphan receptor C): biochemical pActivity 4.45
- TGR: biochemical pActivity 4.3
- THRB (thyroid hormone receptor beta): biochemical pActivity 5.2
